Organism: Homo sapiens
Source: Enrichr library DisGeNET
Set type: genes associated with a disease
Resource: https://www.disgenet.org

Genes (32):
- KIR3DL2 (killer cell immunoglobulin like receptor, three Ig domains and long cytoplasmic tail 2)
- PRRT2 (proline rich transmembrane protein 2)
- IL4 (interleukin 4)
- CHRNA7 (cholinergic receptor nicotinic alpha 7 subunit)
- TNF (tumor necrosis factor)
- DSG1 (desmoglein 1)
- PRPF6 (pre-mRNA processing factor 6)
- TNFRSF1A (TNF receptor superfamily member 1A)
- HLA-C (major histocompatibility complex, class I, C)
- HLA-DQA1 (major histocompatibility complex, class II, DQ alpha 1)
- HLA-G (major histocompatibility complex, class I, G)
- DSP (desmoplakin)
- HLA-A (major histocompatibility complex, class I, A)
- IL5 (interleukin 5)
- HLA-DQB1 (major histocompatibility complex, class II, DQ beta 1)
- KRT20 (keratin 20)
- TAP2 (transporter 2, ATP binding cassette subfamily B member)
- ABCB1 (ATP binding cassette subfamily B member 1)
- DSG3 (desmoglein 3)
- DSG4 (desmoglein 4)
- HLA-DPB1 (major histocompatibility complex, class II, DP beta 1)
- CHRM1 (cholinergic receptor muscarinic 1)
- C3 (complement C3)
- MIR424 (microRNA 424)
- IL2 (interleukin 2)
- RBM45 (RNA binding motif protein 45)
- CXCL8 (C-X-C motif chemokine ligand 8)
- IL6 (interleukin 6)
- HLA-DRB1 (major histocompatibility complex, class II, DR beta 1)
- MMP9 (matrix metallopeptidase 9)
- LAIR2 (leukocyte associated immunoglobulin like receptor 2)
- MS4A1 (membrane spanning 4-domains A1)

Gene set: Pemphigus
